Organism: Homo sapiens
Source: Enrichr library lncHUB lncRNA Co-Expression
Set type: genes whose expression correlates most with the named gene across public RNA-seq samples
Resource: https://amp.pharm.mssm.edu/lnchub/

Genes (100):
- ADISSP (adipose secreted signaling protein)
- AGBL5 (AGBL carboxypeptidase 5)
- AKAP14 (A-kinase anchoring protein 14)
- ARMC3 (armadillo repeat containing 3)
- ATP5MF (ATP synthase membrane subunit f)
- ATP5MG (ATP synthase membrane subunit g)
- ATP5MK (ATP synthase membrane subunit k)
- BOLA3 (bolA family member 3)
- C22orf15 (chromosome 22 open reading frame 15)
- C8orf82 (chromosome 8 open reading frame 82)
- CFAP107 (cilia and flagella associated protein 107)
- CFAP126 (cilia and flagella associated protein 126)
- CFAP157 (cilia and flagella associated protein 157)
- CFAP206 (cilia and flagella associated protein 206)
- CFAP57 (cilia and flagella associated protein 57)
- CFAP68 (cilia and flagella associated protein 68)
- CHCHD10 (coiled-coil-helix-coiled-coil-helix domain containing 10)
- CLDN3 (claudin 3)
- COA4 (cytochrome c oxidase assembly factor 4 homolog)
- COX5A (cytochrome c oxidase subunit 5A)
- COX5B (cytochrome c oxidase subunit 5B)
- COX7B (cytochrome c oxidase subunit 7B)
- CTU1 (cytosolic thiouridylase subunit 1)
- CTXN1 (cortexin 1)
- CYC1 (cytochrome c1)
- DMAC1 (distal membrane arm assembly component 1)
- DNAAF2 (dynein axonemal assembly factor 2)
- DNAJB13 (DnaJ heat shock protein family (Hsp40) member B13)
- DNPH1 (2'-deoxynucleoside 5'-phosphate N-hydrolase 1)
- E2F5 (E2F transcription factor 5)
- ERI3 (ERI1 exoribonuclease family member 3)
- ESPN (espin)
- FBXW9 (F-box and WD repeat domain containing 9)
- FOXJ1 (forkhead box J1)
- FTCDNL1 (formiminotransferase cyclodeaminase N-terminal like)
- GON7 (GON7 subunit of KEOPS complex)
- HIGD2A (HIG1 hypoxia inducible domain family member 2A)
- HSPE1 (heat shock protein family E (Hsp10) member 1)
- KIF9 (kinesin family member 9)
- LIPT2 (lipoyl(octanoyl) transferase 2)
- LRRC61 (leucine rich repeat containing 61)
- MAPK15 (mitogen-activated protein kinase 15)
- MIX23 (mitochondrial matrix import factor 23)
- MORN2 (MORN repeat containing 2)
- MRPL11 (mitochondrial ribosomal protein L11)
- MRPL4 (mitochondrial ribosomal protein L4)
- NDUFAF4 (NADH:ubiquinone oxidoreductase complex assembly factor 4)
- NDUFB7 (NADH:ubiquinone oxidoreductase subunit B7)
- NDUFB9 (NADH:ubiquinone oxidoreductase subunit B9)
- NDUFS8 (NADH:ubiquinone oxidoreductase core subunit S8)
- NHP2 (NHP2 ribonucleoprotein)
- NOP16 (NOP16 nucleolar protein)
- OST4 (oligosaccharyltransferase complex subunit 4, non-catalytic)
- PARS2 (prolyl-tRNA synthetase 2, mitochondrial)
- PIERCE1 (piercer of microtubule wall 1)
- PIH1D2 (PIH1 domain containing 2)
- POLR2I (RNA polymerase II subunit I)
- POLR2J (RNA polymerase II subunit J)
- PPIL6 (peptidylprolyl isomerase like 6)
- PPP1R16A (protein phosphatase 1 regulatory subunit 16A)
- PRELID1 (PRELI domain containing 1)
- PRR7 (proline rich 7, synaptic)
- PTRH1 (peptidyl-tRNA hydrolase 1 homolog)
- RBM38 (RNA binding motif protein 38)
- RIBC1 (RIB43A domain with coiled-coils 1)
- RNF26 (ring finger protein 26)
- RNF5 (ring finger protein 5)
- ROPN1L (rhophilin associated tail protein 1 like)
- RPL18A (ribosomal protein L18a)
- RPL26L1 (ribosomal protein L26 like 1)
- RPL39 (ribosomal protein L39)
- RPP38 (ribonuclease P/MRP subunit p38)
- RPS10 (ribosomal protein S10)
- RPS10-NUDT3 (RPS10-NUDT3 readthrough)
- RPS17 (ribosomal protein S17)
- RPS27A (ribosomal protein S27a)
- RPS7 (ribosomal protein S7)
- SAMD10 (sterile alpha motif domain containing 10)
- SDHD (succinate dehydrogenase complex subunit D)
- SIGMAR1 (sigma receptor chaperone 1)
- SIRT5 (sirtuin 5)
- SOX17 (SRY-box transcription factor 17)
- SPA17 (sperm autoantigenic protein 17)
- SPAG8 (sperm associated antigen 8)
- SPEF1 (sperm flagellar and cilia associated 1)
- SPMIP6 (sperm microtubule inner protein 6)
- TATDN1 (TatD DNase domain containing 1)
- TEKT2 (tektin 2)
- TIMM8B (translocase of inner mitochondrial membrane 8 homolog B)
- TMEM14B (transmembrane protein 14B)
- TMEM177 (transmembrane protein 177)
- TMEM223 (transmembrane protein 223)
- TMEM231 (transmembrane protein 231)
- WDR38 (WD repeat domain 38)
- WDR77 (WD repeat domain 77)
- WT1 (WT1 transcription factor)
- ZMYND12 (zinc finger MYND-type containing 12)
- ZNF503 (zinc finger protein 503)
- ZNF771 (zinc finger protein 771)
- ZNHIT2 (zinc finger HIT-type containing 2)

Set: USP2-AS1
